negative regulation of toll-like receptor 3 signaling pathway
Mus musculus, Gene Ontology annotations

Any process that stops, prevents, or reduces the frequency, rate, or extent of toll-like receptor 3 signaling pathway.

Identifier: GO:0034140
Synonyms: negative regulation of TLR3 signaling pathway; negative regulation of toll-like receptor 3 signalling pathway
Parent terms: is a regulation of toll-like receptor 3 signaling pathway; is a negative regulation of cytoplasmic pattern recognition receptor signaling pathway
Regulates: negatively regulates toll-like receptor 3 signaling pathway
Aspect: biological process
Evidence codes: IEA electronic annotation; IMP mutant phenotype; ISO sequence orthology

Genes annotated directly (4):
- Tnfaip3 (tumor necrosis factor, alpha-induced protein 3): involved in, IEA; ISO
- Ubqln1 (ubiquilin 1): involved in, IMP PMID:21695056
- Rnf170 (ring finger protein 170): involved in, ISO
- F2rl1 (F2R like trypsin receptor 1): involved in, IEA; ISO
